Organism: Homo sapiens
Source: Gene Ontology annotations
Aspect: biological process
Evidence codes: ISS sequence or structural similarity

Genes annotated directly (1):
- PAM (peptidylglycine alpha-amidating monooxygenase): involved in, ISS

GO term: fatty acid primary amide biosynthetic process
The chemical reactions and pathways resulting in the formation of a fatty acid primary amide.
Identifier: GO:0062112
Synonyms: FAPA biosynthesis; FAPA biosynthetic process; fatty acid amide biosynthesis
Parent terms: is a fatty acid primary amide metabolic process; is a fatty acid derivative biosynthetic process
